# sensory perception of chemical stimulus

Organism: Homo sapiens
Source: miEAA, miRPathDB GO Biological process mature

microRNAs (1):
hsa-miR-335-5p
